THIACLOPRID
Homo sapiens, Probes & Drugs

Targets (5):
- NACHRBETA2: biochemical pActivity 8.57
- CHRNA4 (cholinergic receptor nicotinic alpha 4 subunit): biochemical pActivity 6.35; cellular pActivity 6.07
- CHRNA7 (cholinergic receptor nicotinic alpha 7 subunit): cellular pActivity 4.0
- MEN1 (menin 1): biochemical pActivity 4.55
- KMT2A (lysine methyltransferase 2A): biochemical pActivity 4.55
